Keratin 6A messenger RNA (KRT6A mRNA)
Therapeutic Target Database, clinical trial target

Gene: KRT6A
Synonyms: Type-II keratin Kb6 (mRNA); Keratin-6A (mRNA); Keratin, type II cytoskeletal 6A (mRNA); KRT6D (mRNA); K6A (mRNA); Hom s 5 (mRNA); Cytokeratin-6D (mRNA); Cytokeratin-6A (mRNA); CK-6D (mRNA); CK-6A (mRNA)
Class: mRNA target
Function: Involved in the activation of follicular keratinocytes after wounding, while it does not play a major role in keratinocyte proliferation or migration. Participates in the regulation of epithelial migration by inhibiting the activity of SRC during wound repair. Epidermis-specific type I keratin involved in wound healing.

Drugs by highest clinical status
Phase 2: TD-101
